Organism: Homo sapiens
Source: miEAA, NPInter mature

microRNAs (21):
hsa-miR-877-3p, hsa-miR-502-3p, hsa-miR-31-3p, hsa-miR-19b-1-5p, hsa-miR-19a-3p, hsa-miR-922, hsa-miR-4295, hsa-miR-29a-3p, hsa-miR-1178-3p, hsa-miR-130b-3p, hsa-miR-105-3p, hsa-miR-29b-2-5p, hsa-miR-500a-3p, hsa-miR-454-3p, hsa-miR-222-3p, hsa-miR-3124-5p, hsa-miR-367-3p, hsa-miR-29c-3p, hsa-miR-301a-3p, hsa-miR-301b-3p, hsa-miR-130a-3p

microRNA set: CMYA5
